SP4 (Homo sapiens): relations recorded in curated interaction databases

SP4 interacts with ADAM15 (IntAct/BioGRID) [PMID 25416956]; AP1M1 (IntAct/BioGRID) [PMID 32296183]; ATXN7L1 (BioGRID) [PMID 25416956]; AVIL (BioGRID) [PMID 33961781]; BANP (IntAct/BioGRID) [PMID 26871637]; CCL24 (IntAct) [PMID 33179750]; CCL26 (IntAct) [PMID 33179750]; CIB3 (IntAct/BioGRID) [PMID 25416956, 32296183]; COL8A1 (IntAct/BioGRID) [PMID 25416956]; CRX (BioGRID) [PMID 15781457]; CXCL3 (IntAct) [PMID 33179750]; CXCL5 (IntAct) [PMID 33179750]; E2F1 (BIND/BioGRID/HPRD) [PMID 10547281, 12808131]; ELK3 (IntAct/BioGRID) [PMID 32296183]; FHL2 (BioGRID) [PMID 33961781]; FOXP2 (IntAct/BioGRID) [PMID 24722188, 25416956]; GRHL1 (IntAct) [PMID 35013237]; GTF2A1 (IntAct/BioGRID) [PMID 32296183]; HIRA (IntAct/BioGRID) [PMID 28514442, 33961781]; HIVEP1 (BioGRID) [PMID 32296183]; HYPK (BioGRID) [PMID 32296183]; IFNL1 (IntAct) [PMID 33179750]; IL15 (IntAct) [PMID 33179750]; IL18 (IntAct) [PMID 33179750]; IL1RN (IntAct) [PMID 33179750].
SP4 interacts with IL23A (IntAct) [PMID 33179750]; IL31 (IntAct) [PMID 33179750]; LMO3 (IntAct/BioGRID) [PMID 25416956]; LNX1 (IntAct/BioGRID) [PMID 32296183]; MAX (BIND) [PMID 12808131]; MCRS1 (IntAct/BioGRID) [PMID 32296183]; MYC (BIND) [PMID 12808131]; NFYC (IntAct/BioGRID) [PMID 32296183]; NKX3-1 (BioGRID) [PMID 16201967]; NRF1 (IntAct/BioGRID) [PMID 25416956, 32296183]; PCDHA4 (BioGRID) [PMID 33961781]; PELI2 (IntAct/BioGRID) [PMID 32296183]; PNKP (IntAct/BioGRID) [PMID 32296183]; POGZ (IntAct/BioGRID) [PMID 32296183]; POU2F1 (IntAct/BioGRID) [PMID 25416956, 32296183]; PRR20A (BioGRID) [PMID 25416956, 32296183]; PRR20B (BioGRID) [PMID 25416956, 32296183]; PRR20C (IntAct/BioGRID) [PMID 25416956, 32296183]; PRR20D (IntAct/BioGRID) [PMID 25416956, 32296183]; PRR20E (BioGRID) [PMID 25416956, 32296183]; PTPRA (IntAct/BioGRID) [PMID 28514442, 33961781]; SERF2 (BioGRID) [PMID 25416956]; SP1 (HPRD) [PMID 7559627]; SPANXN2 (IntAct/BioGRID) [PMID 32296183]; SPANXN3 (IntAct/BioGRID) [PMID 32296183].
SP4 interacts with TAF1 (BIND) [PMID 12808131]; TNFSF10 (IntAct) [PMID 33179750]; TNFSF15 (IntAct) [PMID 33179750]; USP7 (IntAct/BioGRID) [PMID 35044719]; VEZF1 (IntAct/BioGRID) [PMID 32296183]; VIRMA (BioGRID) [PMID 29507755]; VRK3 (IntAct/BioGRID) [PMID 28514442, 33961781]; ZBTB7A (HPRD) [PMID 12004059].